Organism: Homo sapiens
Source: Enrichr library Rare Diseases AutoRIF ARCHS4 Predictions
Set type: genes associated with a disease
Resource: https://amp.pharm.mssm.edu/geneshot/

Genes (200):
PA2G4, MRPL11, BRIX1, EIF4EBP1, MRPL51, FBL, CENPU, ABCE1, PSMD7, CCT5, IFRD2, GRWD1, FEN1, RFC3, PARP1, SLC25A5, AIMP2, SF3A3, EXO1, SNRPA, MAGOH, SPAG5, IMPDH2, HSD17B10, CSE1L,
SAE1, PRMT5, PRMT1, MRTO4, HNRNPF, BUB1B, NHP2, MRPS34, AURKB, MTFP1, TK1, MTHFD1, CCT6A, PSMA7, ILF2, CDC25A, RUVBL1, TSR1, G3BP1, TIMM8A, RPL29, FARSA, VRK1, DDX21, MCM10,
MCM7, NAA50, PCNA, TIMCC, TIMM13, RSL1D1, DDX39A, TUBG1, RFC2, MCM2, SYNCRIP, PSME3, DTYMK, TYMS, SNRPB, MYBL2, H2AZ1, BCCIP, DKC1, RNASEH2A, XRCC6, MRPL14, CCNA2, RPS3, HNRNPC,
CCT2, PAICS, PPIA, MRPL37, RPL8, PSMA3, NDC1, HSP90AB1, CDCA7, CTPS1, CDC45, SKA3, MRPS15, PARK7, EIF6, APEX1, EXOSC5, RRP9, NPM3, GART, TUFM, NME1, MCM4, GMNN, CACYBP,
MCM3, GPATCH4, CCT4, LDHB, NCAPH, BANF1, UNG, TOMM5, RCC1, HNRNPAB, ATP5MC1, NOB1, SNRPD3, FANCI, MRPL16, EIF5A, KARS1, SNRPD2, TFAM, CNBP, RAN, PSMC2, PSMA4, MRPL3, SNRPC,
MCM5, MAD2L1, BTF3, MSH2, MRPL15, SRM, COPS3, NME2, CDC20, TIMM23, PSMA2, STOML2, AK2, CKS1B, NOLC1, CDC6, RPL14, NPM1, CCT8, ATIC, TRIP13, PSMA5, CCDC86, MIS18A, RRP1B,
C1QBP, MDH2, HSPD1, RANBP1, CCT7, AHCY, XRCC5, ADSL, TRAP1, RRS1, EBNA1BP2, PRELID1, SIVA1, SERBP1, DSCC1, ZWINT, NDUFAB1, CCT3, APRT, CCNB1, ADRM1, PSMB2, RFC4, GGCT, SNRPA1,
WDR43, CDC123, NOP16, LYAR, PRDX1, GINS2, PSMG1, TOMM6, RTRAF, EIF3I, PSMB1, SRSF7, PHB1, PLK1, CDCA5, SSBP1, NCAPG2, COA4, DCTPP1, RPS10, RPL27, MRPL12, NIP7, WDR77, TOMM22

Gene set: Phosphoribosylpyrophosphate synthetase deficiency
